MYB
Homo sapiens, miEAA, NPInter mature

microRNAs (38):
- hsa-miR-103a-2-5p
- hsa-miR-107
- hsa-miR-130a-3p
- hsa-miR-130b-3p
- hsa-miR-146a-3p
- hsa-miR-148a-3p
- hsa-miR-148b-3p
- hsa-miR-152-3p
- hsa-miR-153-3p
- hsa-miR-15a-3p
- hsa-miR-15b-3p
- hsa-miR-16-1-3p
- hsa-miR-1913
- hsa-miR-195-3p
- hsa-miR-203a-3p
- hsa-miR-21-3p
- hsa-miR-301a-3p
- hsa-miR-301b-3p
- hsa-miR-31-3p
- hsa-miR-324-3p
- hsa-miR-335-3p
- hsa-miR-424-3p
- hsa-miR-4275
- hsa-miR-4295
- hsa-miR-448
- hsa-miR-454-3p
- hsa-miR-497-3p
- hsa-miR-503-5p
- hsa-miR-517b-3p
- hsa-miR-519a-3p
- hsa-miR-519b-3p
- hsa-miR-519c-3p
- hsa-miR-545-3p
- hsa-miR-548p
- hsa-miR-641
- hsa-miR-646
- hsa-miR-664a-3p
- hsa-miR-6838-5p
